NOLC1
Homo sapiens, miEAA, miRTarBase mature

microRNAs (49):
hsa-miR-300 hsa-miR-4264 hsa-miR-3163 hsa-miR-27b-3p hsa-miR-98-5p hsa-let-7b-3p hsa-miR-5687 hsa-miR-4751 hsa-miR-4533 hsa-let-7f-1-3p hsa-miR-423-5p hsa-miR-548c-3p hsa-miR-375-3p hsa-miR-1277-5p hsa-miR-4795-3p hsa-miR-889-3p hsa-miR-195-5p hsa-miR-615-3p hsa-miR-98-3p hsa-miR-575 hsa-miR-27a-3p hsa-miR-8083 hsa-miR-6876-5p hsa-let-7e-5p hsa-miR-4797-3p
hsa-let-7a-5p hsa-miR-4476 hsa-miR-324-3p hsa-miR-484 hsa-let-7b-5p hsa-miR-378a-3p hsa-miR-155-5p hsa-miR-222-3p hsa-miR-8062 hsa-miR-4666a-3p hsa-miR-3529-3p hsa-miR-126-5p hsa-miR-551b-5p hsa-miR-1224-5p hsa-miR-16-1-3p hsa-miR-5004-5p hsa-miR-365a-3p hsa-let-7a-3p hsa-miR-6826-5p hsa-miR-4676-5p hsa-miR-513a-5p hsa-miR-4428 hsa-miR-381-3p hsa-miR-3674
